GO term: glycerone-phosphate O-acyltransferase activity
Species: Gallus gallus
Database: Gene Ontology annotations
Description: Catalysis of the reaction: acyl-CoA + glycerone phosphate = 1-acylglycerone 3-phosphate + CoA.
Identifier: GO:0016287
Parent terms: is a O-acetyltransferase activity
Aspect: molecular function
Evidence codes: IBA biological aspect of ancestor; IEA electronic annotation

Genes annotated directly (1):
- GNPAT (glyceronephosphate O-acyltransferase): enables, IEA; IBA
